# hexokinase activity

Organism: Saccharomyces cerevisiae S288C
Source: Gene Ontology annotations
Aspect: molecular function
Evidence codes: IDA direct assay; IEA electronic annotation; IMP mutant phenotype; RCA reviewed computational analysis

Catalysis of the reaction: ATP + D-hexose = ADP + D-hexose 6-phosphate.

Genes annotated directly (5):
- GLK1 (glucokinase): enables, IEA; RCA (part of bifid shunt; occurs in cytosol; has input ATP(4-); has input D-glucopyranose; has output hydron); RCA (part of mannose catabolic process; occurs in cytosol; has input ATP(4-); has input D-mannopyranose; has output hydron)
- EMI2 (putative glucokinase): enables, IDA (part of hexose metabolic process; has input ATP; has input magnesium(2+); has output ADP; has output D-hexose 6-phosphate) PMID:34354536; IEA
- HXK1 (hexokinase 1): enables, IDA PMID:12611889; IDA PMID:332086; IMP PMID:6341351; IEA; 2 more
- HXK2 (hexokinase 2): enables, IDA PMID:12611889; IDA PMID:332086; IMP PMID:6341351; IEA; 2 more
- NGK1 (hexokinase): enables, IEA

Identifier: GO:0004396
Parent terms: is a phosphotransferase activity, alcohol group as acceptor; is a carbohydrate kinase activity
Child terms with annotated genes: glucokinase activity (5); fructokinase activity (5); mannokinase activity (3)
